Organism: Homo sapiens
Source: ChEA3 tissue library, muscle
Content: genes co-expressed with the factor in samples of this tissue

Co-expressed genes (300):
MCM9, CCDC144BP, PUS7L, ZNF37A, ZNF717, ZNF347, PDE12, ANGEL2, ZNF891, ZNF280D, ZNF562, LINC00680, METTL8, ZNF765, ZNF225, ZNF675, ZNF829, ALPK1, ZNF585B, ZNF37BP, THUMPD1, SLC35A3, ZNF506, RBM28, SHPRH,
ZNF780A, ZNF493, ZNF426, ZNF621, UGT1A1, CLN5, ZNF470, EFHC1, ZNF557, POU5F2, SLC38A6, RP11-124L9.2, RP11-226E21.4, CCDC144A, GK5, ZNF549, ADAM32, LINS1, ZNF773, CTD-2554C21.2, ALG10B, HLA-L, WHAMMP3, CCDC171, TPH2,
ZNF480, FAM120C, RP11-646I6.3, MTAP, SPATA6L, TIGD1, ERVW-1, NEDD4, RP11-484L7.2, MTO1, ZNF430, HYKK, ZNF519, C12orf76, DLEU1, DNAI4, FBXO15, SFT2D2, GPALPP1, CHP2, RP11-9J18.1, LRRC74B, PGBD2, ZNF527, HSD17B2,
FMO5, ZNF529, CCDC30, NAPG, XRCC2, FCRL5, NEGR1, SLFN12L, GTPBP10, HTRA4, SCART1, TEX9, KRABD5, ZFP14, RP11-749H20.3, TCAF2, MMS22L, ZNF224, ZNF200, PDE6A, ZNF26, SSTR2, GLB1L3, CFAP69, AFG2A,
AC000367.1, STXBP4, CASP8, ZNF429, RP11-386I23.1, CATSPER2, ZNF670-ZNF695, DDHD1, ZNF471, CA5B, AP002962.1, CYB5R4, KIR3DX1, RPAP2, SZT2, IGFL4, CTCFL, RP11-47I22.4, CCDC148, LCLAT1, ZNF383, PRDM5, TMC2, NPFFR1, ZDHHC15,
SPTLC3, OLA1P3, NOPCHAP1, TTC34, NOX5, DNTTIP2, FAM47E, ARHGAP15, ACSBG1, SLC28A2, KIAA0825, BCLAF3, EPPIN, TMEM236, ZSCAN30, ADH4, NAALADL2, INTU, LINC02898, C4BPB, TBC1D32, RP11-307A17.2, ZNF100, THADA, NXNL2,
ATXN3, SRD5A1, HELB, EFCAB12, ATP9B, B4GALNT2, CECR7, EYS, FRK, SULT1C5P, GVQW1, CCDC125, KYNU, CEP43, USP8, PPIP5K2, ZNF19, ZNF490, ZNF667, INTS6, GOLGA2P5, MTRFR, SERPINA10, TEX35, TRAPPC3L,
CCDC169, AKR1B15, DISP2, NPAP1, GOLGA2P11, C2orf92, SANBR, ZNF101, TYW5, ZC3H11D, SLC25A16, COL28A1, HLA-DQA1, RP11-526A4.1, PPP5D1P, ITK, UNC80, ALG11, SLC14A2, DELEC1, SHC4, APOL4, REDIC1, BX004987.1, RP11-536C10.3,
TPK1, KLRD1, ZNF585A, SGK3, GSTO2, AL023806.1, CSPG4P12, GALR1, C12orf60, SFXN2, LY9, ZNF605, NWD1, EFCAB3, INO80C, CTD-2311M21.2, RPS6KA5, ZNF674, FRRS1L, MCF2L2, CCDC122, ANKLE1, SMAD2, QTRT2, ANXA13,
ADGRF1, AC008072.1, LRRC57, RNASEL, ANKRD36BP2, GCSAML, POLR1HASP, ZNF571, RP11-455G16.1, FAM241A, XAF1, CFAP92, GTF2IP7, PIK3C3, ACSM2A, RGR, EFCAB6, RP5-1000K24.2, CLEC2D, POC1B, C2orf81, ZNF441, FAM111B, FAM228B, ZNF264,
CD226, KLF8, SLC35E3, IKZF3, FAM221A, ZNF568, MCPH1, CYB5R5, NIBAN3, TTC39B, WDPCP, CYP3A5, TRDMT1, USP49, SPEF2, DNM3, SLC35F4, APOL6, KPNA5, TPTE2P2, WHAMMP2, CDKL5, NME7, VPS13B, HTN3,
ODF2L, ZNF483, RAD51D, KIAA2012, KIF6, GLIPR1L2, TSPAN10, PLEKHD1, SLC27A5, CASP10, SIGLEC8, TCEANC2, SPP2, RP5-1063M23.3, KLRK1, TPRXL, CAPS2, LCN15, KCNB1, ZNF44, SIGLEC10, ZNF766, ZNF440, CHRM5, ZNF665

Transcription factor: ZNF736 (zinc finger protein 736)
